# lactate transmembrane transporter activity

Organism: Homo sapiens
Source: miEAA, miRPathDB GO Molecular function mature

microRNAs (2):
- hsa-miR-506-5p
- hsa-miR-892c-5p
